Organism: Homo sapiens
Source: Enrichr library DepMap CRISPR GeneDependency CellLines 2023
Set type: genes whose CRISPR knockout reduces the fitness of a cancer cell line
Resource: https://depmap.org/

Genes (254):
AAAS AARS2 ABHD11 ACD AKIRIN1 ALX3 APC ARHGAP11A ARHGEF2 ARID1A ARL4D ASCC3 ATP23 BCL9 BMPR1A BRD2 C12orf56 C8orf33 CDC25A CDK6 CEBPA CEND1 CITED4 CLK2 CNFN
COA3 COA7 COG2 COP1 COQ2 COX5B CRYGD CS CSDE1 CSH2 CSNK1D CTSW CYC1 DAOA DHX30 DLX3 DMAC1 EGR2 EHMT1 EHMT2 EIF4H EPAS1 EPC2 EPOP ERAL1
FAM229A FASTKD5 FERMT2 FERMT3 FIBP FKBP1A GCSH GLI1 GLRX5 GNAQ GOLGA6B GPAT2 GSTM3 H1-2 H2AC7 H2AC8 H2BC26 H3C11 H3C3 H3C7 H4C7 HAO2 HAPLN2 HNF1B HNRNPUL2
HOXC10 HSF1 IBA57 ICE2 IGLON5 ITGAV ITGB5 KCNC1 KCNC4 KCND3 KCNK4 KLHL11 KNTC1 KRAS KRT81 LENG8 LIAS LILRA4 LIN9 LLPH LRRC37A2 LRRC57 LRRC71 LTB4R MAP1LC3B
MARCHF9 MBNL1 MDM2 METTL15 MGAT2 MLX MOK MPV17L2 MRPL12 MRPL14 MRPL18 MRPL19 MRPL44 MRPL58 MRPL9 MRPS25 MRPS31 MRPS7 MRPS9 MT1X MT2A MTFMT MZT2A NASP NDE1
NDUFA2 NDUFA6 NDUFA8 NDUFA9 NDUFAF3 NDUFAF7 NDUFB4 NDUFB6 NDUFB8 NDUFS1 NDUFS2 NDUFS6 NDUFV1 NFE2L2 NFE2L3 NFU1 NUDT16L1 OR4K1 OR4N2 OVCA2 PCDHAC1 PCNX3 PDCL PFKFB4 PGBDF
PI4KB PIGH PIGO PKLR PKN2 PPM1D PRDX2 PRRC2A PSTK PTK2 PYM1 QRICH1 RAB34 RAB3A RABL2A RARS2 RASA4 RBP3 RCC1L RELA REM1 RFK RGPD4 RHOA RHOF
RICTOR RILP RMND5A RNF41 RPUSD4 RRAGA RRP36 RSPH9 RXRA SACK1C SCG5 SDHAF1 SDHB SELENOW SEPHS2 SEPSECS SEPTIN9 SERF2 SETD5 SHLD2 SIGLEC11 SINHCAF SKAP1 SLC22A17 SLC25A28
SLC25A38 SLC25A5 SLC29A2 SLC39A10 SLIRP SMG8 SMIM3 SMIM7 SMS SNAP29 SNRNP48 SNTA1 SPACDR SPAG9 STAMBP STRC SUCLA2 SV2C TAFAZZIN TALDO1 TBC1D10B TBC1D10C TCERG1 TEKT2 TLN1
TRAPPC6A TSC22D2 TTC19 TUBB4B TUFM UBAP2L UBE2H UBE2O UBE2Z UBR5 UFL1 UQCC1 UQCC2 UQCC3 UQCRQ UXS1 WAC WDR26 WDR48 WDR83OS XRCC1 YEATS2 ZFC3H1 ZFP36L1 ZFP69
ZFX ZNF428 ZNF593 ZNRD2

Set: SW 156
